ADP-ribosylarginine-[protein] hydrolase activity
Danio rerio, Gene Ontology annotations

Catalysis of the reactions: H2O + N(omega)-(ADP-D-ribosyl)-L-arginyl-[protein] = ADP-D-ribose + L-arginyl-[protein], and H2O + N(omega)-(ADP-D-ribosyl)-L-arginine = ADP-D-ribose + L-arginine.

Identifier: GO:0003875
Synonyms: ADP-ribosylarginine hydrolase activity; ADPribosylarginine hydrolase activity
Parent terms: is a hydrolase activity, hydrolyzing N-glycosyl compounds; is a catalytic activity, acting on a protein
Aspect: molecular function
Evidence codes: IEA electronic annotation

Genes annotated directly (1):
- adprhl1 (ADP-ribosylhydrolase like 1): enables, IEA
